# negative regulation of type B pancreatic cell proliferation (GO:1904691)

Organism: Homo sapiens
Source: miEAA, GO Annotations indirect mature

microRNAs (3):
hsa-miR-124-3p, hsa-miR-335-5p, hsa-miR-615-3p
